Set: GCIY
Species: Homo sapiens
Database: Harmonizome dataset CCLE Cell Line Gene Mutation Profiles
Description: A immortal human stomach-derived cell line cell that has the characteristics: Stomach cancer (Borrmann IV). Mutin, CA19-9, CEA, alphafetoprotein positive Cell growth is slow. (Cell Line Ontology, CLO_0050793)
Set type: cell line
Association: gene-cell line associations by mutation of gene in cell line
Measurement: gene mutation by hybrid capture sequencing

Genes (81):
- MYLK (myosin light chain kinase)
- VEGFC (vascular endothelial growth factor C)
- RECQL4 (RecQ like helicase 4)
- GRIA3 (glutamate ionotropic receptor AMPA type subunit 3)
- KAT6B (lysine acetyltransferase 6B)
- TLK1 (tousled like kinase 1)
- AXIN2 (axin 2)
- ILK (integrin linked kinase)
- KDM5A (lysine demethylase 5A)
- ADAM28 (ADAM metallopeptidase domain 28)
- TPR (translocated promoter region, nuclear basket protein)
- BTG1 (BTG anti-proliferation factor 1)
- HAPLN1 (hyaluronan and proteoglycan link protein 1)
- ASPH (aspartate beta-hydroxylase)
- PRKDC (protein kinase, DNA-activated, catalytic subunit)
- LRP1B (LDL receptor related protein 1B)
- EIF5A (eukaryotic translation initiation factor 5A)
- PIK3C2A (phosphatidylinositol-4-phosphate 3-kinase catalytic subunit type 2 alpha)
- MAML3 (mastermind like transcriptional coactivator 3)
- CLTCL1 (clathrin heavy chain like 1)
- AURKC (aurora kinase C)
- KMT2C (lysine methyltransferase 2C)
- MAP2K6 (mitogen-activated protein kinase kinase 6)
- EIF4G1 (eukaryotic translation initiation factor 4 gamma 1)
- NFIA (nuclear factor I A)
- BRIP1 (BRCA1 interacting DNA helicase 1)
- ITPR2 (inositol 1,4,5-trisphosphate receptor type 2)
- CHD1 (chromodomain helicase DNA binding protein 1)
- FN1 (fibronectin 1)
- NCAM1 (neural cell adhesion molecule 1)
- AKAP4 (A-kinase anchoring protein 4)
- EDN1 (endothelin 1)
- PDE4DIP (phosphodiesterase 4D interacting protein)
- ALPK1 (alpha kinase 1)
- TP53 (tumor protein p53)
- SDHB (succinate dehydrogenase complex iron sulfur subunit B)
- TP63 (tumor protein p63)
- XIAP (X-linked inhibitor of apoptosis)
- HIF1A (hypoxia inducible factor 1 subunit alpha)
- STK31 (serine/threonine kinase 31)
- MAPK3 (mitogen-activated protein kinase 3)
- NR1H2 (nuclear receptor subfamily 1 group H member 2)
- MAP3K1 (mitogen-activated protein kinase kinase kinase 1)
- AKAP12 (A-kinase anchoring protein 12)
- NOTCH4 (notch receptor 4)
- FBN2 (fibrillin 2)
- CDK11B (cyclin dependent kinase 11B)
- DACH1 (dachshund family transcription factor 1)
- TP73 (tumor protein p73)
- CYP1B1 (cytochrome P450 family 1 subfamily B member 1)
- CHIC2 (cysteine rich hydrophobic domain 2)
- CHD9 (chromodomain helicase DNA binding protein 9)
- NF1 (neurofibromin 1)
- TTN (titin)
- CEP43 (centrosomal protein 43)
- FLI1 (Fli-1 proto-oncogene, ETS transcription factor)
- DGKB (diacylglycerol kinase beta)
- DIP2C (DIP2 acetate--CoA ligase C (putative))
- NEK3 (NIMA related kinase 3)
- CDH1 (cadherin 1)
- RAPGEF2 (Rap guanine nucleotide exchange factor 2)
- MAP3K14 (mitogen-activated protein kinase kinase kinase 14)
- TG (thyroglobulin)
- SOS1 (SOS Ras/Rac guanine nucleotide exchange factor 1)
- ESS2 (ess-2 spliceosome associated protein)
- ADGRG4 (adhesion G protein-coupled receptor G4)
- ABCC4 (ATP binding cassette subfamily C member 4 (PEL blood group))
- MAP3K11 (mitogen-activated protein kinase kinase kinase 11)
- DDR2 (discoidin domain receptor tyrosine kinase 2)
- MAML1 (mastermind like transcriptional coactivator 1)
- IL17RD (interleukin 17 receptor D)
- NPR1 (natriuretic peptide receptor 1)
- PAPPA (pappalysin 1)
- CPAMD8 (C3 and PZP like alpha-2-macroglobulin domain containing 8)
- HSP90B1 (heat shock protein 90 beta family member 1)
- PAX3 (paired box 3)
- MAPKBP1 (mitogen-activated protein kinase binding protein 1)
- LATS2 (large tumor suppressor kinase 2)
- SSU72 (SSU72 homolog, RNA polymerase II CTD phosphatase)
- MLLT10 (MLLT10 histone lysine methyltransferase DOT1L cofactor)
- MECOM (MDS1 and EVI1 complex locus)
